Organism: Rattus norvegicus
Source: Gene Ontology annotations
Aspect: molecular function
Evidence codes: EXP inferred from experiment; IBA biological aspect of ancestor; IDA direct assay; IEA electronic annotation; ISO sequence orthology; ISS sequence or structural similarity; TAS traceable author statement

Genes annotated directly (6):
- Slc12a4 (solute carrier family 12 member 4): enables, EXP PMID:10347194; IEA; ISS; IBA; 1 more
- Slc12a5 (solute carrier family 12 member 5): enables, IDA PMID:10942735; IDA PMID:11551954; IDA PMID:12040048; IDA PMID:15175220; 5 more
- Slc12a6 (solute carrier family 12, member 6): enables, IEA; IBA; ISO
- Slc12a7 (solute carrier family 12 member 7): enables, TAS PMID:15533301; IEA; ISS; IBA; 1 more
- Slc12a8 (solute carrier family 12, member 8): enables, IBA
- Slc12a9 (solute carrier family 12, member 9): enables, IBA

Further genes annotated to more specific terms (3):
- Slc12a1 (solute carrier family 12 member 1)
- Slc12a2 (solute carrier family 12 member 2)
- Slc12a3 (solute carrier family 12 member 3)

GO term: potassium:chloride symporter activity
Enables the transfer of a solute or solutes from one side of a membrane to the other according to the reaction: K+(out) + Cl-(out) = K+(in) + Cl-(in).
Identifier: GO:0015379
Parent terms: is a potassium ion transmembrane transporter activity; is a chloride:monoatomic cation symporter activity
Child terms with annotated genes: sodium:potassium:chloride symporter activity (3)
